# LINC02172

Organism: Homo sapiens
Source: Enrichr library lncHUB lncRNA Co-Expression
Set type: genes whose expression correlates most with the named gene across public RNA-seq samples
Resource: https://amp.pharm.mssm.edu/lnchub/

Genes (100):
- ADGRF3 (adhesion G protein-coupled receptor F3)
- AIF1L (allograft inflammatory factor 1 like)
- AKR1B1 (aldo-keto reductase family 1 member B)
- AQP2 (aquaporin 2)
- ATP1B2 (ATPase Na+/K+ transporting subunit beta 2)
- AVPR2 (arginine vasopressin receptor 2)
- BAALC (BAALC binder of MAP3K1 and KLF4)
- C2orf80 (chromosome 2 open reading frame 80)
- CACNG7 (calcium voltage-gated channel auxiliary subunit gamma 7)
- CERS1 (ceramide synthase 1)
- CGRRF1 (cell growth regulator with ring finger domain 1)
- CLCNKA (chloride voltage-gated channel Ka)
- CLDN19 (claudin 19)
- CLDN5 (claudin 5)
- CLIP2 (CAP-Gly domain containing linker protein 2)
- CNN3 (calponin 3)
- CYFIP2 (cytoplasmic FMR1 interacting protein 2)
- DENND2A (DENN domain containing 2A)
- DNAJC18 (DnaJ heat shock protein family (Hsp40) member C18)
- DPYSL2 (dihydropyrimidinase like 2)
- EGF (epidermal growth factor)
- EPCIP (exosomal polycystin 1 interacting protein)
- ESRRB (estrogen related receptor beta)
- FAM131B (family with sequence similarity 131 member B)
- FAM229B (family with sequence similarity 229 member B)
- FEZ1 (fasciculation and elongation protein zeta 1)
- FEZ2 (fasciculation and elongation protein zeta 2)
- FOXG1 (forkhead box G1)
- FXYD4 (FXYD domain containing ion transport regulator 4)
- GAP43 (growth associated protein 43)
- GDF1 (growth differentiation factor 1)
- GFAP (glial fibrillary acidic protein)
- GPM6A (glycoprotein M6A)
- GPR34 (G protein-coupled receptor 34)
- HEPACAM (hepatic and glial cell adhesion molecule)
- HSPA2 (heat shock protein family A (Hsp70) member 2)
- IQCJ-SCHIP1 (IQCJ-SCHIP1 readthrough)
- JAM2 (junctional adhesion molecule 2)
- KCNIP1 (potassium voltage-gated channel interacting protein 1)
- KCNJ1 (potassium inwardly rectifying channel subfamily J member 1)
- MFAP3L (microfibril associated protein 3 like)
- MIR9-1HG (MIR9-1 host gene)
- MRPS6 (mitochondrial ribosomal protein S6)
- NIM1K (NIM1 serine/threonine protein kinase)
- NLGN3 (neuroligin 3)
- NOVA1 (NOVA alternative splicing regulator 1)
- PCDHGA1 (protocadherin gamma subfamily A, 1)
- PCDHGA10 (protocadherin gamma subfamily A, 10)
- PCDHGA11 (protocadherin gamma subfamily A, 11)
- PCDHGA12 (protocadherin gamma subfamily A, 12)
- PCDHGA2 (protocadherin gamma subfamily A, 2)
- PCDHGA3 (protocadherin gamma subfamily A, 3)
- PCDHGA4 (protocadherin gamma subfamily A, 4)
- PCDHGA5 (protocadherin gamma subfamily A, 5)
- PCDHGA6 (protocadherin gamma subfamily A, 6)
- PCDHGA7 (protocadherin gamma subfamily A, 7)
- PCDHGA8 (protocadherin gamma subfamily A, 8)
- PCDHGA9 (protocadherin gamma subfamily A, 9)
- PCDHGB1 (protocadherin gamma subfamily B, 1)
- PCDHGB2 (protocadherin gamma subfamily B, 2)
- PCDHGB3 (protocadherin gamma subfamily B, 3)
- PCDHGB4 (protocadherin gamma subfamily B, 4)
- PCDHGB5 (protocadherin gamma subfamily B, 5)
- PCDHGB6 (protocadherin gamma subfamily B, 6)
- PCDHGB7 (protocadherin gamma subfamily B, 7)
- PCDHGC3 (protocadherin gamma subfamily C, 3)
- PCDHGC4 (protocadherin gamma subfamily C, 4)
- PCDHGC5 (protocadherin gamma subfamily C, 5)
- PFKFB3 (6-phosphofructo-2-kinase/fructose-2,6-biphosphatase 3)
- POU3F2 (POU class 3 homeobox 2)
- PPP2CB (protein phosphatase 2 catalytic subunit beta)
- PPP2R2B (protein phosphatase 2 regulatory subunit Bbeta)
- PRR35 (proline rich 35)
- PSRC1 (proline and serine rich coiled-coil 1)
- PTN (pleiotrophin)
- RANBP3L (RAN binding protein 3 like)
- RFX4 (regulatory factor X4)
- RNF180 (ring finger protein 180)
- SCHIP1 (schwannomin interacting protein 1)
- SCRG1 (stimulator of chondrogenesis 1)
- SEMA6D (semaphorin 6D)
- SEPTIN7 (septin 7)
- SLC12A1 (solute carrier family 12 member 1)
- SLC14A2 (solute carrier family 14 member 2)
- SLC35F1 (solute carrier family 35 member F1)
- SLC60A1 (solute carrier family 60 member 1)
- SLC6A12 (solute carrier family 6 member 12)
- SRI (sorcin)
- SYT11 (synaptotagmin 11)
- TMIGD3 (transmembrane and immunoglobulin domain containing 3)
- TPST1 (tyrosylprotein sulfotransferase 1)
- TRIM9 (tripartite motif containing 9)
- TUBA1A (tubulin alpha 1a)
- TUBB2A (tubulin beta 2A class IIa)
- TUBB2B (tubulin beta 2B class IIb)
- UMOD (uromodulin)
- WNT9B (Wnt family member 9B)
- WSCD1 (WSC domain sialate O sulfotransferase 1)
- ZDHHC15 (zDHHC palmitoyltransferase 15)
- ZHX3 (zinc fingers and homeoboxes 3)
